Peutz-Jeghers Syndrome
Homo sapiens, Harmonizome dataset HuGE Navigator Gene-Phenotype Associations

OMIM mapping confirmed by DO. [SN]. (Human Disease Ontology, DOID_3852)

Set type: phenotype
Association: gene-phenotype associations by automated GWAS curation
Measurement: genetic association by text-mining

Genes (10):
BMPR1A BRAF BRCA1 BRCA2 ENG KRAS PTEN SMAD4 STK11 TP53
